directional locomotion
Rattus norvegicus, Gene Ontology annotations

Self-propelled movement of a cell or organism from one location to another along an axis.

Identifier: GO:0033058
Parent terms: is a locomotion
Child terms with annotated genes: forward locomotion (1)
Aspect: biological process
Evidence codes: ISO sequence orthology

Genes annotated directly (3):
- Arpin (actin-related protein 2/3 complex inhibitor): involved in, ISO
- Grin2a (glutamate ionotropic receptor NMDA type subunit 2A): acts upstream of or within, ISO
- Grin2c (glutamate ionotropic receptor NMDA type subunit 2C): acts upstream of or within, ISO

Further genes annotated to more specific terms (1):
Ttn
